short-chain fatty acyl-CoA dehydrogenase activity
Macaca mulatta, Gene Ontology annotations

Catalysis of the reaction: a short-chain 2,3-saturated fatty acyl-CoA + H+ + oxidized [electron-transfer flavoprotein] = a short-chain (2E)-enoyl-CoA + reduced [electron-transfer flavoprotein]. A short-chain fatty acid has an aliphatic tail containing fewer than 6 carbons.

Identifier: GO:0016937
Synonyms: short-chain acyl CoA dehydrogenase; short-chain-acyl-CoA dehydrogenase activity
Parent terms: is a acyl-CoA dehydrogenase activity
Child terms with annotated genes: short-chain 2-methyl fatty acyl-CoA dehydrogenase activity (2); 3-methylbutanoyl-CoA dehydrogenase activity (1)
Aspect: molecular function
Evidence codes: IBA biological aspect of ancestor; IEA electronic annotation

Genes annotated directly (4):
- ACAD8 (acyl-CoA dehydrogenase family member 8): enables, IEA
- IVD (isovaleryl-CoA dehydrogenase): enables, IEA
- ACADS (acyl-CoA dehydrogenase short chain): enables, IEA; IBA
- ACADSB (acyl-CoA dehydrogenase short/branched chain): enables, IEA; IBA
